Cell type: Astro_53, allen brain
Species: Homo sapiens
Database: Human Reference Atlas ASCT+B tables
Located in: hippocampal gyrus (formation)
Organ: allen brain
References: Siletti, Kimberly et al. 2022. "Transcriptomic diversity of cell types across the adult human brain." bioRxiv. https://doi.org/10.1101/2022.10.12.511898; https://doi.org/10.1101/2022.10.12.511898

Gene markers (2):
GLI3 COL5A3
